Organism: Bos taurus
Source: Gene Ontology annotations
Aspect: biological process
Evidence codes: IEA electronic annotation

Genes annotated directly (2):
- CCL2 (chemokine (C-C motif) ligand 2): involved in, IEA
- FLT1 (fms related receptor tyrosine kinase 1): involved in, IEA

GO term: negative regulation of vascular endothelial cell proliferation
Any process that stops, prevents or reduces the frequency, rate or extent of vascular endothelial cell proliferation.
Identifier: GO:1905563
Synonyms: down regulation of vascular endothelial cell proliferation; down-regulation of vascular endothelial cell proliferation; downregulation of vascular endothelial cell proliferation
Parent terms: is a negative regulation of endothelial cell proliferation; is a regulation of vascular endothelial cell proliferation
Regulates: negatively regulates vascular endothelial cell proliferation
